Organism: Homo sapiens
Source: Enrichr library Virus-Host PPI P-HIPSTer 2020
Set type: human proteins that interact, or are predicted to interact, with a virus or viral protein
Resource: http://phipster.org/

Genes (38):
APP, ARFIP2, ARHGEF4, ATM, ATP5MC1, ATP5MC2, ATP5MC3, BAG3, BAIAP2, CTNNB1, CUL3, DYNC1H1, EEF2K, EP300, ESR1, EZR, FER, GFER, GHR, GRB2, GRK2, HSPA4, HSPA5, MSN, PALS1,
SFN, SIN3A, SRC, STAT1, STAT3, TRIM28, VARS1, YWHAB, YWHAE, YWHAG, YWHAH, YWHAQ, YWHAZ

Gene set: Yaba monkey tumor virus sulfhydryl oxidase
